Gene list: Diffuse Large-B-Cell Lymphoma
Species: Homo sapiens
Database: Enrichr library Elsevier Pathway Collection
Set type: genes taking part in a curated pathway
Resource: http://www.transgene.ru/disease-pathways/

Genes (91):
AKT1, ALK, ATR, BAX, BCL10, BCL11A, BCL2, BCL2L1, BCL6, BID, BIRC5, BTK, CARD11, CASP10, CASP8, CASP9, CD274, CD79A, CD79B, CDKN2A, CDKN2B, CHEK1, CIITA, CREBBP, EBNA-1,
EP300, FADD, FAS, FOXP1, ICAM1, IL10, IL10RA, IL13, IL13RA1, IL4R, IL6, IL6R, ING1, IRAK1, IRAK4, IRF4, ITGB1, ITPR1, JAK1, JAK2, JAK3, LCK, LMP-2A, LYN, MALT1,
MAP3K14, MAP3K7, MCL1, MDM2, MIR17HG, MS4A1, MTOR, MYC, MYD88, NFATC1, NFKBIA, NFKBIZ, PDCD1, PDCD1LG2, PDLIM7, PDPK1, PLCG2, PRDM1, PTEN, PTPRK, SMAD2, SOCS1, SPIB, STAT1, STAT3,
STAT6, SYK, TGFB1, TGFB2, TGFB3, TGFBR2, TIRAP, TLR1, TLR2, TNFAIP3, TNFRSF11A, TNFSF11, TP53, TRAF1, TRAF2, TRAF6
